Set: SNF7
Organism: Saccharomyces cerevisiae
Source: YeastEnrichr library PPI Hubs BioGRID 2018
Set type: interaction partners of the named gene

Genes (89):
CTF19, END3, HEH2, GON7, TYE7, BUD27, IST1, MMS22, VPS24, ARR1, SRC1, TEL1, LAM4, ATG8, MUM2, CCR4, CHM7, DOA4, STB2, NNF1, YET3, VPS4, ATG9, VAB2, SPC105,
ATG14, VPS34, HDA2, SPC72, DID2, BIK1, GEA1, SEC13, TUP1, PGD1, NAB2, YGR122W, PDS5, YDR541C, VPS20, DID4, SEC23, PUF3, GIS2, VPS60, YAF9, IPI3, SED5, SEC24, BRO1,
HMS2, ATG27, ECM29, ATG23, GZF3, COY1, NOT3, CIK1, RIM20, NOP53, BUL2, VPS30, MDV1, CDC3, SNF7, RIM13, PEX13, NUF2, CDC28, DHH1, COX4, MEC1, MYO2, REC107, RCF1,
ATG13, TSC11, HSK3, VTA1, DYN1, DSC3, VPS15, RPT5, SNF8, MPS3, SSO1, ATG2, MDM1, KIN3
